Kinase: PIK3C2B (phosphatidylinositol-4-phosphate 3-kinase catalytic subunit type 2 beta)
Species: Homo sapiens
Database: KEA3, prePPI library
Content: binding partners predicted by PrePPI

Interacting proteins (237):
ABCG1, ACACB, ACADM, ACOX1, ACOX2, ACOX3, ACSL1, ACSL5, ADCY9, ADNP, ADRB2, AGK, AKT1, AKT2, ALG13, ANGPT1, ANK2, APOA1, APOA4, ARHGEF4, ARRB1, ARRB2, ATM, AXIN1, B2M,
B3GALT1, CA8, CAB39L, CACNB1, CACNB3, CC2D1A, CD4, CD81, CD8A, CDC34, CHRM1, CHRM2, CHRM5, CPT2, CRK, CRKL, CSNK2A1, CTNNB1, DAG1, DGKD, DLG3, DLG4, DOCK2, DRD2, DRD3,
EDN3, EGFR, EP300, EPB41, ERBB2, ESR1, EZR, F10, F3, F7, FAN1, FASN, FLNA, FN1, FYN, GAB2, GALR2, GNA11, GNAQ, GNB1, GPX1, GRB2, GRK5, GSK3B, GSN,
HADHA, HADHB, HCLS1, HMGB2, HNRNPK, HOMER1, HTR2A, IGF1, IGF1R, IGF2, ILK, INS, INSR, IP6K1, IP6K2, IRS1, IRS2, ISG15, ITSN1, ITSN2, L1CAM, LINGO1, LIPE, LMCD1, LTK,
MLYCD, MSN, MTOR, NCK1, NDC80, NMBR, NMUR1, NMUR2, NPM1, NTRK1, P2RY12, PAN2, PCNA, PDGFRB, PEX13, PEX5, PGAP2, PGAP3, PHLDA3, PI4KA, PI4KAP1, PI4KAP2, PI4KB, PIGM, PIGN,
PIGQ, PIK3C2A, PIK3C2B, PIK3C2G, PIK3C3, PIK3CA, PIK3CB, PIK3CD, PIK3CG, PIK3R1, PIP4K2B, PIP5K1A, PIP5K1C, PITPNM3, PLA2G4B, PLA2G4D, PLA2G4E, PLAA, PLCB1, PLCB2, PLCD1, PLCE1, PLCG1, PLCG2, PLCH1,
PLD1, PLEK, PLEKHA1, PLPPR4, PLS3, PPARA, PPARD, PPARG, PPP2R1A, PRKAA1, PRKAA2, PRKAB1, PRKAB2, PRKCA, PRKCB, PRKCE, PRKN, PTDSS1, PTEN, PTGES3, PTPN11, RB1, RBL1, RBL2, RHOH,
RICTOR, RIMS3, RPS6KB1, RPS6KB2, SF1, SF3A1, SFN, SH3BP4, SH3RF1, SHC1, SIRT1, SLC25A20, SMAD3, SMG1, SOAT2, SORBS2, SPTAN1, SPTBN1, SQSTM1, SRC, STAT1, STAT3, STK11, STRADA, SUMO1,
SUMO2, SYK, SYNJ2, TACR1, TCF7L2, TECR, TEK, TGFB1, TGFBR1, TGM2, THBS1, TNFSF11, TOP2A, TP53, TRAF2, TRIM27, TRIM28, TSC2, UBC, UBD, UBE2B, UBQLN4, USP2, USP21, USP7,
VAV2, VAV3, VCP, VEGFB, XPO1, YWHAB, YWHAE, YWHAG, YWHAH, YWHAQ, YWHAZ, ZAP70
